microRNA set: regulation of tyrosine phosphorylation of STAT protein (GO:0042509)
Species: Mus musculus
Database: miEAA, GO Annotations indirect mature

microRNAs (2):
mmu-miR-155-5p, mmu-miR-155-3p
